# platelet dense granule lumen

Organism: Homo sapiens
Source: Harmonizome dataset GO Cellular Component Annotations 2025
Set type: cellular component
Association: gene-cellular component associations from curated gene annotations
Measurement: association by literature curation

Genes (14):
CLEC3B, TIMP3, SERPINA4, ITIH4, FAM3C, APOH, LGALS3BP, SELENOP, ECM1, RARRES2, SGPP2, CTSW, ITIH3, CDC37L1

Link: http://amigo.geneontology.org/amigo/term/GO:0031089
